Gene list: ppm1f
Organism: Homo sapiens
Source: Harmonizome dataset GeneRIF Biological Term Annotations
Set type: biological term
Association: gene-biological term associations from literature-supported statements describing functions of genes
Measurement: association by literature curation
protein phosphatase, Mg2+/Mn2+ dependent, 1F. The protein encoded by this gene is a member of the PP2C family of Ser/Thr protein phosphatases. PP2C family members are known to be negative regulators of cell stress response pathways. This phosphatase can interact with Rho guanine nucleotide exchange factors (PIX), and thus block the effects of p21-activated kinase 1 (PAK), a protein kinase mediating biological effects downstream of Rho GTPases. Calcium/calmodulin-dependent protein kinase II gamma (CAMK2G/CAMK-II) is found to be one of the substrates of this phosphatase. The overexpression of this phosphatase or CAMK2G has been shown to mediate caspase-dependent apoptosis. An alternatively spliced transcript variant has been identified, but its full-length nature has not been determined. [provided by RefSeq, Jul 2008] (NCBI Entrez Gene Database, 9647)

Genes (3):
- MIR200C (microRNA 200c)
- FHOD1 (formin homology 2 domain containing 1)
- PPM1F (protein phosphatase, Mg2+/Mn2+ dependent 1F)
